Organism: Xenopus laevis
Source: Alliance of Genome Resources disease annotations
Evidence codes: IEA electronic annotation

Associated genes (2):
- mapk1.L (mitogen-activated protein kinase 1 L homeolog): marker via orthology, IEA based on MAPK1 (Hsa)
- mapk1.S (mitogen-activated protein kinase 1 S homeolog): marker via orthology, IEA based on MAPK1 (Hsa)

Disease: childhood pilocytic astrocytoma
A pilocytic astrocytoma that occurs during childhood.
Identifier: DOID:6812
Synonyms: pediatric pilocytic astrocytoma
Parent terms: is a pilocytic astrocytoma
